Organism: Homo sapiens
Source: PanelApp Australia gene panels (green: diagnostic grade; amber: borderline; red: low evidence)

Genes on the panel (55):
- TSR2 (TSR2 ribosome maturation factor): red, (x-linked; Diamond-Blackfan anemia 14 with mandibulofacial dysostosis, MIM# 300946) PMID:24942156
- ALX1 (ALX homeobox 1): green, (unknown)
- ARCN1 (archain 1 coat protein complex I subunit delta): green, (monoallelic; Short stature-micrognathia syndrome, MIM# 617164) PMID:35300924
- COL2A1 (collagen type II alpha 1 chain): green, (unknown)
- DHODH (dihydroorotate dehydrogenase (quinone)): green, (biallelic; Miller syndrome, MIM# 263750) PMID:19915526 PMID:20220176
- BMP4 (bone morphogenetic protein 4): green, (unknown)
- IGF2 (insulin like growth factor 2): green, (monoallelic; Silver-Russell syndrome 3 MIM#616489)
- FOXE1 (forkhead box E1): green, (unknown)
- MN1 (MN1 proto-oncogene, transcriptional regulator): green, (monoallelic; Cleft palate; CEBALID syndrome, MIM# 618774) PMID:33351141 PMID:31834374
- EIF4A3 (eukaryotic translation initiation factor 4A3): green, (biallelic; Robin sequence with cleft mandible and limb anomalies, MIM# 268305; Richieri-Costa-Pereira syndrome) PMID:24360810
- RPL11 (ribosomal protein L11): green, (unknown)
- TCOF1 (treacle ribosome biogenesis factor 1): green, (monoallelic; Treacher Collins syndrome 1, MIM# 154500) PMID:12444270 PMID:15150774
- SATB2 (SATB homeobox 2): green, (monoallelic; Glass syndrome, MIM# 612313; MONDO:0100147) PMID:29023086 PMID:28151491
- IRF6 (interferon regulatory factor 6): green, (unknown)
- COG1 (component of oligomeric golgi complex 1): green, (unknown)
- FOXC2 (forkhead box C2): green, (unknown)
- EMX2 (empty spiracles homeobox 2): red, (monoallelic; Pierre-Robin sequence, EMX2-related) PMID:41765865 PMID:34829455
- COL9A2 (collagen type IX alpha 2 chain): green, (unknown)
- KIF15 (kinesin family member 15): red, (biallelic; Braddock-Carey syndrome 2 - MIM#619981) PMID:28150392
- ALX4 (ALX homeobox 4): amber, (biallelic; Frontonasal dysplasia 2, MIM# 613451; FND2 with alopecia) PMID:24668755 PMID:22140057
- ALX3 (ALX homeobox 3): amber, (unknown)
- GNAI3 (G protein subunit alpha i3): green, (monoallelic; Auriculocondylar syndrome 1, OMIM #602483) PMID:22560091 PMID:16114046
- FLNA (filamin A): green, (unknown)
- PLCB4 (phospholipase C beta 4): green, (both monoallelic and biallelic; Auriculocondylar syndrome 2A, MIM# 614669; Auriculocondylar syndrome 2B, MIM# 620458) PMID:22560091 PMID:23315542
- TGDS (TDP-glucose 4,6-dehydratase): green, (unknown)
- COL11A1 (collagen type XI alpha 1 chain): green, (unknown)
- RBM10 (RNA binding motif protein 10): green, (unknown)
- RPS28 (ribosomal protein S28): green, (monoallelic; Diamond Blackfan anaemia 15 with mandibulofacial dysostosis, MIM# 606164) PMID:24942156
- SPECC1L (sperm antigen with calponin homology and coiled-coil domains 1 like): green, (unknown)
- SLC26A2 (solute carrier family 26 member 2): green, (unknown)
- POLR1B (RNA polymerase I subunit B): green, (monoallelic; Treacher-Collins syndrome type 4) PMID:31649276
- RPL5 (ribosomal protein L5): green, (unknown)
- LOXL3 (lysyl oxidase like 3): green, (biallelic; Stickler syndrome, MONDO:0019354, LOXL3-related) PMID:25663169 PMID:26307084
- AMER1 (APC membrane recruitment protein 1): green, (x-linked; Osteopathia striata with cranial sclerosis, MIM# 300373) PMID:20209645 PMID:19079258
- COL11A2 (collagen type XI alpha 2 chain): green, (unknown)
- MED13L (mediator complex subunit 13L): green, (unknown)
- SF3B4 (splicing factor 3b subunit 4): green, (unknown)
- TBX22 (T-box transcription factor 22): green, (unknown)
- RPS26 (ribosomal protein S26): green, (unknown)
- PGM1 (phosphoglucomutase 1): green, (unknown)
- BMP2 (bone morphogenetic protein 2): green, (unknown)
- HOXA2 (homeobox A2): green, (unknown)
- BMPR1B (bone morphogenetic protein receptor type 1B): amber, (monoallelic; PRS; pectus excavatum) PMID:28418932
- EFNB1 (ephrin B1): green, (unknown)
- TXNL4A (thioredoxin like 4A): green, (unknown)
- TMCO1 (transmembrane and coiled-coil domains 1): green, (unknown)
- SNRPB (small nuclear ribonucleoprotein polypeptides B and B1): green, (unknown)
- EDNRA (endothelin receptor type A): green, (monoallelic; Mandibulofacial dysostosis with alopecia, MIM# 616367) PMID:25772936 PMID:27671791
- EDN1 (endothelin 1): amber, (biallelic; Auriculocondylar syndrome 3, MIM# 615706) PMID:23315542 PMID:23913798
- ZSWIM6 (zinc finger SWIM-type containing 6): green, (unknown)
- COL9A3 (collagen type IX alpha 3 chain): green, (unknown)
- KCNJ2 (potassium inwardly rectifying channel subfamily J member 2): green, (unknown)
- EFTUD2 (elongation factor Tu GTP binding domain containing 2): green, (unknown)
- TBX1 (T-box transcription factor 1): green, (unknown)
- COL9A1 (collagen type IX alpha 1 chain): green, (unknown)

Panel: Pierre Robin Sequence
This panel was developed and is maintained by VCGS.
Parent terms: is a Dysmorphic and congenital abnormality syndromes
